Compounds and their targets, Probes & Drugs
Organism: Homo sapiens

Hyodeoxycholic Acid: GPBAR1 (cellular pActivity 4.5); NR1H2 (agonist; drug target)
PD128647: GPBAR1 (cellular pActivity 4.6)
Taurohyodeoxycholic Acid: GPBAR1 (cellular pActivity 4.62)
PD223919: GPBAR1 (cellular pActivity 4.96)
CAY10789: GPBAR1 (cellular pActivity 5.13); CYSLTR1 (cellular pActivity 5.92)
Murideoxycholic Acid: GPBAR1 (cellular pActivity 5.31)
PD198392: GPBAR1 (cellular pActivity 5.4)
PD217686: GPBAR1 (cellular pActivity 5.5)
ETIOCHOLANDIOL: GPBAR1 (cellular pActivity 5.61)
TERN-101: GPBAR1 (cellular pActivity 5.83); NR1H4 (agonist; biochemical pActivity 6.94; cellular pActivity 7.55; drug target)
glycodeoxycholic acid: GPBAR1 (cellular pActivity 5.93)
BAR501: GPBAR1 (cellular pActivity 5.99)
S-EMCA R enantiomer: GPBAR1 (cellular pActivity 6.09)
(4′R)-TGR5 Receptor Agonist 4: GPBAR1 (cellular pActivity 6.68)
A17: GPBAR1 (cellular pActivity 6.96)
PD242427: GPBAR1 (cellular pActivity 7.7)
PD242814: GPBAR1 (cellular pActivity 7.7)
TGR5 Receptor Agonist 3: GPBAR1 (cellular pActivity 7.79)
PD242495: GPBAR1 (cellular pActivity 7.9)
PD242829: GPBAR1 (cellular pActivity 7.9)
PD242498: GPBAR1 (cellular pActivity 8.1)
PD242964: GPBAR1 (cellular pActivity 8.4)
G15: GPER1 (antagonist; biochemical pActivity 6.7; cellular pActivity 6.73)
G-36: GPER1 (antagonist; biochemical pActivity 6.86)
PD060144: GPI (biochemical pActivity 7.0); GND (biochemical pActivity 5.24)
PSN375963: GPR119 (agonist; biochemical pActivity 5.1)
lysophosphatidylethanolamine: GPR119 (agonist; biochemical pActivity 5.2)
PSN632408: GPR119 (agonist; biochemical pActivity 5.3; cellular pActivity 5.72)
MBX-2982: GPR119 (agonist; biochemical pActivity 5.3; cellular pActivity 7.06; drug target)
PMID21273063C1: GPR119 (agonist; biochemical pActivity 5.44; cellular pActivity 5.44)
LPC(18:0): GPR119 (agonist; biochemical pActivity 5.5)
PD018141: GPR119 (agonist; biochemical pActivity 5.6)
AS1535907: GPR119 (agonist; biochemical pActivity 5.6); CYP1A2 (biochemical pActivity 6.01)
Glyceryl 1-oleate: GPR119 (agonist; biochemical pActivity 5.6); DGKA (cellular pActivity 4.04)
oleoyl-lysophosphatidylcholine: GPR119 (agonist; biochemical pActivity 5.8)
PD050634: GPR119 (agonist; biochemical pActivity 5.8)
AS1907417: GPR119 (agonist; biochemical pActivity 6.0)
PMID21939274C1: GPR119 (agonist; biochemical pActivity 6.1)
(R)-N-oleoyltyrosinol: GPR119 (agonist; biochemical pActivity 6.3)
PMID21310611C3: GPR119 (agonist; biochemical pActivity 7.1; cellular pActivity 7.1)
